PMC10170458-41586 2023 6003 MOESM15 ESM.xlsx-up-Gene Names
Homo sapiens, Enrichr library Rummagene signatures

Study: PMC10170458
Set type: gene sets mined from supplementary tables of open-access papers
Resource: https://rummagene.com/

Labelled up (919):
CCDC6 COL12A1 KRT2 CASP1 GPX8 RGS19 GBP2 MNDA WDR82 DOCK2 TMEM65 SERPINA3 EPS8 S100A9 NCEH1 AP1G2 MYOF RPA2 CLEC11A NSUN2 DOK2 TMPPE MSR1 ULK3 DICER1
HSDL1 GSK3A MX2 SARM1 SYNGR2 CHI3L1 KPNA6 PML RTTN TUSC3 SCPEP1 NPC1 SLC4A2 ARHGAP4 CORO1A PLCB2 DPP8 RUVBL2 ZHX1 MZB1 RHOG TUBB3 DNAJC10 UTP6 UNC13D
C2CD5 EPS8L1 HAPLN2 TRIM16 VAV1 ANXA5 DENND6A MSI2 PYCR2 RFTN1 GNPDA2 EPX LILRA3 PARVB SMARCD1 CD72 ACP5 PARVG STXBP1 TMEM231 GDF2 AP3M1 SCRN1 BCAT1 BRI3BP
C5AR1 FLRT2 ATG7 CCDC88B HVCN1 NUP155 APOBEC3F SLAMF6 AACS LILRB2 LTBP4 ANTXR1 UCKL1 GLIPR2 SDF2 RASSF4 SESTD1 RAB6C RAB27B ADAMTS2 CD84 PTX3 HSPH1 PSG8 PPP1R9B
AP4M1 HCK MACROH2A1 PFN1 NEMF LCK EVL MVP RFT1 TMCC3 SRC ACAP2 CYTH2 WDR6 CD74 RRAGC CEACAM5 HBG1 TNFAIP2 TOMM20 ELMO1 LRCH1 HARS1 AKAP17BP HBB
KCNAB2 HPSE IKBIP HBE1 SLC3A2 PTPN1 DOCK10 PTK2B H1-2 PDCD11 RETN NBEAL2 NCSTN GNAI2 HS2ST1 PTGIS LILRB1 EDF1 SLC2A14 CLIP2 ITGA2 CASP14 INTS10 ARHGAP30 RASSF2
ARHGEF1 DEF6 PSMG4 COL6A2 CDC27 KCTD10 VSIG4 DOCK11 QSOX1 GFAP EXOSC2 RRM2 ITGB2 TOR1AIP1 IL4I1 MALT1 DAPK3 NCK2 LACC1 COMP ABCC4 KLC2 P3H1 UPP1 AIFM2
ALDH3B1 STK38 BCL3 F13A1 CANT1 FGD2 ME2 LAMA2 PPP1CB NCF2 ITGAL FPR1 PTPRG CD248 ACOT7 ITPR1 TYMP CDK6 SLC12A9 P4HA2 MRPL12 HLA-DRB5 MAPK3 FCN1 PDGFRA
HLA-DQB2 ACTBL2 HPS3 VMA21 GEMIN5 ARHGAP26 DMXL2 EOGT MRAS HBG2 PFKM RP2 ISYNA1 TAX1BP3 PLOD2 SPINT1 TOR4A DAPK1 CPSF2 METTL21A MRTO4 COL6A1 TAPBP FBLIM1 RAB25
TLR2 HPS6 CAP2 SET MTA2 PDCL LRRC32 SH3GLB2 TRAPPC14 TRIP13 LILRB5 PRIM2 GCA ITGA6 DNAJB6 GTF3C4 VPS11 OAS3 MRRF SYNJ1 NAIP STX12 PRG3 PRAF2 G6PD
AGO2 TGFB1 COL4A2 ADSL LOXL2 SLC25A24 RAI1 DPYSL2 GPNMB ANXA3 UTP25 IGF2BP2 PPP4C SLC16A3 HLA-DQA1 EXOSC7 PLCG1 S100A8 RAP1BL RANBP9 MYADM TOP1 TAP2 PDCD10 PLP1
PTPRE CD47 SPTAN1 QTRT1 GTF3C2 DDX39A EIF3M PSPC1 SMG8 RAB6A KRT5 APLP2 CEACAM7 TUBB4A MAPKAPK2 POLR3D MPO THBS2 GZMK IRF5 MEST LYN DIS3L2 FBLN2 VKORC1L1
ARHGEF2 FKBP10 NPL ASNS TEAD1 KLC1 DRAP1 NFAM1 DLGAP4 CNOT1 LGALS9C CCNK TIPE2 POGLUT1 PXDN LEO1 STXBP2 SEMG1 DDX60 SMARCA5 AKAP17A ABR CDK7 AKR1B1 GPD1L
MYO9B C1QB GMIP ACE ATP6V1D SYNGR1 LLGL1 YEATS4 TPM3 USP11 LAMTOR4 IGF2BP3 TGM3 LTF IKBKE STX11 C1QA RAB5C ATP6V0C NPM3 LILRA1 GNS AP3B1 TMEM201 LGALS9
KRT1 THBS1 SGSH FUT8 COL6A3 FHIP2B PRAM1 SERPINB6 MBP ARHGAP10 ANKRD13D SYTL1 OSBPL3 HOOK3 MICAL1 CRTAP C1QTNF5 YKT6 MOXD1 RNASEH2A INTS11 CYTH4 LCP2 GLS TRIM26
PPP3CB PRKCD ITGAM FLNA STRADA CSTF3 INTS6 EXOC3 VCAN CYLD FAIM KIAA0930 NIBAN2 IPO7 SLC25A25 RAP2B RELN DDX55 METTL13 ARHGEF18 YWHAH MATN2 MFF RAP1GAP SORT1
HLA-DRA NUMA1 HLA-DRB1 PREX1 MEAK7 TTC5 CWC22 SMC2 MAPRE1 GMFG PYHIN1 C2CD2 RFC5 SNCB CSK PAK1IP1 POLR1E PLTP TIMP2 TBXAS1 ITGAX ALOX5 SERPINB10 PDGFRB PLXDC2
TOP2A RPL22L1 SHKBP1 PACS1 C1QC POLA1 GNPDA1 DNMT1 ICAM1 AAAS TAGLN CLN3 PSMB9 GAS7 TCIRG1 ENG NUP210 OXCT1 FRYL TACC3 DDX50 ARAP1 INPP5D SIRT2 PLOD1
KIAA0513 VPS13C DOK3 APOBEC3H BLMH SPIN1 DDX23 VRK1 MTHFD2 MIS12 SLC15A3 BLVRA ZFTRAF1 CLIC1 MAGED2 FHOD1 CDH6 EFEMP2 PSG4 TNC CEP120 EXOSC3 ST14 DHX15 ARHGAP9
RBM15B TRAF1 RECQL SHOC2 MYH10 SMPD4 CARMIL3 HECW2 RAP1B RAB34 TBC1D10C ATP7A CEACAM1 ELMO2 ATL1 CLCN7 LMCD1 MX1 PYCARD COL14A1 NQO1 TCP11L1 DOCK8 MCM5 ITGA11
NUDT3 ANXA8L1 PCYOX1L PLSCR1 CD63 ME3 AKAP8 GRAP2 OSGEP PTK7 PSG1 GZMA CBR1 IQGAP1 CDKAL1 COLGALT1 C7 SLC1A2 BST1 ADAP1 SAMHD1 HBD HDAC7 ENTPD1 SMC4
SERPINB8 SERPINE2 KIF5B UBASH3B FLG2 EFEMP1 PLCXD3 NT5DC2 PIK3CD STK11IP PLP2 KRT6C GBP1 CMA1 PLOD3 VCL ALPK3 SLFN5 DLG3 HLA-DQB1 CA9 NTM TLR8 AKAP3 CD109
TGFBRAP1 CRLF3 ARHGDIB PSG6 SERPINE1 HK3 RAP1GAP2 SPEN FABP4 PGM2L1 SERPINH1 BTK PRKCB TMED3 H1-5 RCL1 CMSS1 RADX ATP6V1E1 HLA-DRB4 COTL1 PARP4 LGALS9B APOBEC3D URB2
RAB3D RAC1 RFC3 DCN RAB27A PRKCH TUBGCP4 GTPBP1 TOP2B LRR1 ALDOA RPL27 SNRPA MCM7 GM2A HKDC1 PDE6D FERMT3 ARPC1B ARHGAP1 PROM1 PTPRJ MCM6 CDC73 GALC
PSG9 ACTG1 SELL TAP1 ASAH1 TRAPPC4 POLD1 ARPC5 NPEPPS GRB2 CTSS PADI2 RBMS2 TPM1 NFASC USP3 FCN2 DGKA PDLIM7 ITPRIP FGR TELO2 KRT7 GBP5 OGFOD3
NAT10 TACSTD2 TRIM47 TRIM16L ISG20 BAK1 IGFBP7 FLNC STAG2 KRT17 CAPG PIGS LMBRD1 RBM12 ATP6V0D1 CYB561D2 TDRD7 SPECC1 PECAM1 METTL5 EPCAM LILRA4 TSPAN14 PAPSS1 EPHA2
EPS8L3 SLC2A3 COMMD7 P2RX4 AEBP1 SAP130 NRP1 TPPP3 NCAM2 PDE5A PDP1 MOB1A GZMB KRT6B MMP9 CSF1R WDFY2 LCP1 CHIT1 ACSS1 ARMC8 ABI3 RABAC1 PTPRC HLA-DQA2
PLEKHA2 RNF214 MAPK13 MAPK1 SEMG2 NEDD1 TCL1A POLR1B MYH14 NAGK WARS1 PIP4K2A ITGA5 SSRP1 NIBAN1 RAB6D ITGA4 PADI4 KRT10 CD38 SLC35E1 IRAG2 AP1S2 ETF1 PIGR
MMP2 TGFBI GPCPD1 NECTIN2 MACROH2A2 PLCB3 LXN FEN1 GALNT7 SUSD2 SAMD9L MMP14 LCN2 RIOX1 TPM4 PSG3 GPR107 TIGAR USP48 DNASE1L1 AGRN SVEP1 MFRP IKBKG ZFYVE26
MOB2 TCIM PTPN6 SWAP70 IL18 FKBP15 HELZ2 SKAP2 YBX3 ABHD17B SLC15A4 PDE1A ATP11A ITGB5 EXT2 OMD OLFM4 NUP93 ATP2C1 VWA5A RAB32 RRS1 ROGDI PRMT1 NCF4
IMPA1 TTL PLCG2 UAP1L1 TESC FABP5P3 DHRS9 INTS8 RRAS PINX1 GYG1 DNM1 CA13 KDM1A FAR1 CMTM6 ATG13 PHACTR2 ARHGEF6 MCM4 PSG7 KHDRBS1 FBLN1 LYZ HSPA2
EPB42 ACYP1 DOCK5 LDHB ROBO1 HMOX1 TRIP10 KRT23 GSDME NLRC4 HDDC2 ANKRD13A CALHM6 NFYC GBP3 GEMIN4 NCDN KIF2A LRRC25 TLN1 FKBP9 RCC2 CREG1 H1-3 FCHO1
ATP2B1 NADK TIA1 SERPINB1 METTL9 PKM FCHSD2 SP110 GNG2 SAV1 ALPL SLC25A12 AP5B1 LRWD1 SDCBP ACOT11 MYO1G RAD1 PLD3 DBR1 TFRC ITGAV CLSTN1 ZMIZ2 PIP5K1C
GABARAP BPI HLA-DRB3 KRT14 TBC1D22A SERPINB9 STX7 LILRA2 APOBEC3G APH1B PIGT LILRA6 ADA PFKP MICU2 ELANE UBL3 HAUS5 CPM MOB3A APOBEC3B ANXA8 STAT1 TRPV2 CEACAM6
VWF CELF2 KRT6A CTDSPL2 PYCR1 SMARCA4 FAM76B ARHGAP25 MYO1F PRTN3 TUBB6 POGLUT3 MLKL DDB2 LTB4R LAMB1 PIAS1 LNPEP RABIF SETSIP TSR1 RPL13A MMP8 ADIPOQ PTPN7
MAP4K1 TIMP1 FLII GDPD1 MCM2 PRMT9 FABP5 MAGOHB PKN1 CFL1 VNN1 DDX59 ICMT THOC3 P3H3 AOAH IMPDH1 CD55 FN1 RENBP LIMK1 HK2 MTR ANXA1 HK1
ACTR2 ANKRD22 SLC75A1 GFOD1 KPNA2 RIPOR1 ERGIC2 RAB31 MTHFD1L NOL6 IDUA RRM1 GP1BA PRDM1 TUBGCP3 ATP2A3 GPD2 MRPL21 GZMH
